Organism: Escherichia coli K-12
Source: Gene Ontology annotations
Aspect: biological process
Evidence codes: IGI genetic interaction; IMP mutant phenotype

Genes annotated directly (3):
- plsX (putative phosphate acyltransferase): involved in, IMP PMID:39475235
- plsY (putative glycerol-3-phosphate acyltransferase): involved in, IMP PMID:39475235
- ydbH (putative intermembrane phospholipid transport protein YdbH): involved in, IGI with tamB, yhdP PMID:34781743

GO term: lipid homeostasis
Any process involved in the maintenance of an internal steady state of lipid within an organism or cell.
Identifier: GO:0055088
Parent terms: is a chemical homeostasis
